Organism: Drosophila melanogaster
Source: Alliance of Genome Resources curated wild-type expression
Further genes annotated only to more specific terms: 1693

Genes expressed here (59):
- abd-A (abdominal A): (embryonic stage 12, protein expression) PMID:16453833
- apt (apontic): (embryonic stage, northern) PMID:9310327
- BCL7-like (BCL7-like): (embryonic stage 15, RNA in situ) PMID:17672901
- bi (bifid): (embryonic stage 14, RNA in situ) PMID:8325232; (embryonic stage 13, RNA in situ) PMID:8325232; 5 more
- bib (big brain): (embryonic stage 16, immunohistochemistry) PMID:9367444
- brat (brain tumor): (embryonic stage 15, RNA in situ) PMID:17672901
- Cam (Calmodulin): (embryonic stage 15, RNA in situ) PMID:17672901
- CG15141 (uncharacterized protein): (embryonic stage 15, RNA in situ) PMID:17672901
- CG31639 (uncharacterized protein): (embryonic stage 15, RNA in situ) PMID:17672901
- CG42748 (uncharacterized protein): (embryonic stage 15, RNA in situ) PMID:17672901
- CG8478 (uncharacterized protein): (embryonic stage 15, RNA in situ) PMID:17672901
- chinmo (Chronologically inappropriate morphogenesis): (embryonic stage 15, RNA in situ) PMID:17672901
- chn (charlatan): (embryonic stage 15, RNA in situ) PMID:17672901
- Chrac-16 (Chromatin accessibility complex 16kD protein): (embryonic stage 15, RNA in situ) PMID:17672901
- CycA (Cyclin A): (embryonic stage 15, RNA in situ) PMID:17672901
- CycB3 (Cyclin B3): (embryonic stage 15, RNA in situ) PMID:17672901
- Df31 (Decondensation factor 31): (embryonic stage 15, RNA in situ) PMID:17672901
- dock (dreadlocks): (embryonic stage 15, RNA in situ) PMID:17672901
- dpr15 (defective proboscis extension response 15): (wandering third instar larval stage, in situ reporter) PMID:29565247
- dUTPase (Deoxyuridine triphosphatase): (embryonic stage 15, RNA in situ) PMID:17672901
- EcR (Ecdysone receptor): (pupal stage P6, immunohistochemistry) PMID:8306887; (pharate adult stage P13, immunohistochemistry) PMID:8306887; 13 more
- en (engrailed): (embryonic stage 11, immunohistochemistry) PMID:3935318
- fzy (fizzy): (embryonic stage 15, RNA in situ) PMID:17672901
- Galphai (G protein alpha subunit i): (embryonic stage 15, RNA in situ) PMID:17672901
- Gbeta13F (G protein beta subunit 13F): (embryonic stage 15, RNA in situ) PMID:17672901
- Gprk2 (G protein-coupled receptor kinase 2): (wandering third instar larval stage, in situ reporter) PMID:29565247
- gsb-n (gooseberry-neuro): (larval stage, RNA in situ) PMID:3123319
- hkb (huckebein): (embryonic stage, in situ reporter) PMID:8625804
- ine (inebriated): (embryonic stage 14, RNA in situ) PMID:8917579; (embryonic stage 16, RNA in situ) PMID:8917579; 3 more
- Klp61F (Kinesin-like protein at 61F): (embryonic stage, RNA in situ) PMID:8227131
- kuk (kugelkern): (embryonic stage 15, RNA in situ) PMID:17672901
- L (Lobe): (larval stage, immunohistochemistry) PMID:32641295
- l(3)neo38 (lethal (3) neo38): (embryonic stage 15, RNA in situ) PMID:17672901
- lola (longitudinals lacking): (embryonic stage 15, RNA in situ) PMID:17672901
- mei-S332 (meiotic from via Salaria 332): (embryonic stage 15, RNA in situ) PMID:17672901
- mim (missing-in-metastasis): (third instar larval stage, in situ reporter) PMID:36067766
- msb1l (msb1l): (embryonic stage 15, RNA in situ) PMID:17672901
- nAChRalpha1 (nicotinic Acetylcholine Receptor alpha1): (wandering third instar larval stage, in situ reporter) PMID:29565247
- nocte (no circadian temperature entrainment): (third instar larval stage, in situ reporter) PMID:36271407
- nrv3 (nervana 3): (embryonic stage 15, RNA in situ) PMID:17672901
- Oamb (Octopamine receptor in mushroom bodies): (adult stage, in situ reporter) PMID:14623240
- otp (orthopedia): (embryonic stage 14, immunohistochemistry) PMID:33213520; (embryonic stage 14, RNA in situ) PMID:33213520
- p130CAS (p130CAS): (embryonic stage 15, RNA in situ) PMID:17537798
- Pex7 (Peroxin 7): (embryonic stage 10, RNA in situ) PMID:32191843; (embryonic stage 14, RNA in situ) PMID:32191843; 12 more
- Pxn (Peroxidasin): (wandering third instar larval stage, in situ reporter) PMID:29565247
- REPTOR (Repressed by TOR): (embryonic stage 15, RNA in situ) PMID:17672901
- rhea (rhea): (embryonic stage 16, RNA in situ) PMID:12408808; (embryonic stage 12, RNA in situ) PMID:12408808
- RluA-1 (RluA pseudouridine synthase 1): (third instar larval stage, in situ reporter) PMID:33028630
- sd (scalloped): (embryonic stage 15, RNA in situ) PMID:17672901
- Set (Set): (embryonic stage 15, RNA in situ) PMID:17672901
- Su(var)2-10 (Suppressor of variegation 2-10): (embryonic stage 15, RNA in situ) PMID:17672901
- Tace (tace): (embryonic stage 13, RNA in situ) PMID:36450258; (embryonic stage 14, RNA in situ) PMID:36450258
- Tbh (Tyramine beta hydroxylase): (adult stage, immunohistochemistry) PMID:14623230
- Tmem63 (Transmembrane protein 63): (larval stage, in situ reporter) PMID:38388853; (adult stage, in situ reporter) PMID:38388853
- TP53INP (Tumor protein p53 inducible nuclear protein): (embryonic stage 15, RNA in situ) PMID:17672901
- trio (trio): (wandering third instar larval stage, in situ reporter) PMID:29565247
- tsl (torso-like): (embryonic stage 13, immunohistochemistry) PMID:8107870
- tup (tailup): (larval stage, in situ reporter) PMID:36546531; (adult stage, in situ reporter) PMID:36546531
- Uch-L5 (Ubiquitin carboxy-terminal hydrolase L5): (embryonic stage 15, RNA in situ) PMID:17672901

Structure: ventral nerve cord
Posterior region of the central nervous system containing the thoracic and abdominal neuromeres (Clark et al., 2018; Court et al., 2020). In the larva it is joined at its anterior end to the posterior gnathal ganglion (Eschbach and Zlatic, 2020). In the adult it is a separate entity, connected to the brain by the neck connective (Ito et al., 2014; Court et al., 2020).
Identifier: FBbt:00005097
Synonyms: ventral nervous system
Parent terms: is a organ system subdivision; part of central nervous system
Child terms with annotated genes: embryonic ventral nerve cord (147); larval ventral nerve cord (1655); adult ventral nerve cord (132); abdominal neuromere (45); midline of ventral nerve cord (50); ventral nerve cord commissure (20)
